# 16166195-TableS1b

Organism: Homo sapiens
Source: Harmonizome dataset GeneSigDB Published Gene Signatures
Set type: PubMedID
Association: gene-PubMedID associations by PubMedID of publication reporting gene signature
Measurement: association by data aggregation

Genes (273):
SERPINH1, RBMS1, PRXL2B, MANBA, CAMK1, PAPPA, TMEM176B, CTSH, ROBO4, TSPAN4, FRMD4B, PTPRZ1, PLA2G5, EIF4EBP1, RGS11, ZFPM2, SWAP70, SERPINB6, KCNK1, NR4A1, PM20D1, MSL3, MYCN, MATK, EGR2,
RANBP17, H2AZ2, PTPRD, PSMG4, CDA, REPIN1, CADM4, WLS, ARMCX3, ANGPTL2, CXADR, SCD, CALM3, SLC16A2, FMN2, KCNA6, CRLF1, CXXC5, PLIN2, VSNL1, PLAAT1, GSTT2, CCN2, HTRA1, ZG16,
LGALS7, CCNB1, GUCY1B1, LARGE1, KCTD14, EHHADH, WEE1, SLC37A2, ACOT13, MTAP, RGN, SMPDL3A, MMD, EOGT, PLXND1, STAMBPL1, KCTD1, MAPK13, ASB9, CDK14, ZBP1, GRHPR, CADM3, GATA4, CRIM1,
BAX, CKAP4, FBLN2, SOCS2, CREB3L2, GSTO1, LEF1, SEMA6D, EPB41L4B, EDN1, ARHGEF5, TSPAN7, ANXA6, PKP4, CGNL1, PCOLCE, KITLG, ANXA5, CA2, TTLL1, SPHK1, CDCA7, RAB7B, SATB1, LTBP3,
SOX4, SCIN, NANS, DOCK5, SMO, WNT5A, NET1, PMAIP1, CIB2, RASSF8, PRPS2, TMEM176A, FSHR, PLXNC1, NTAN1, CCN1, PITRM1, ERBB3, MCAM, CD1D, SLC1A5, MYB, FLNB, TANC1, BAMBI,
NEFM, ITIH5, FABP3, TAGLN2, SAMD4A, TMEM141, RCAN3, ACY1, SLC12A7, CTSZ, COMMD1, ANXA7, COA3, CYP4V2, NFIL3, EFS, HEPH, LMCD1, GDNF, GREM2, CHD7, BGN, PIPOX, TMEM37, APEX1,
BIN1, FAM220A, SLC29A4, WDR1, GLIS2, DSC2, PDLIM1, FAM81A, MDFIC, CTSK, FUNDC2, CCND3, NRIP2, ORAI1, TMEM98, PCBD1, ANXA1, GSTM1, ZMYM1, RND3, FABP7, DAB2, HEYL, F2R, HSD17B3,
LFNG, ARHGDIG, PPFIBP2, CTPS2, CNTLN, PDXK, ALDOC, HEXB, CCNA2, LRIG1, WWTR1, EPDR1, SLC40A1, EPB41L1, BACE1, TEF, PHLDB2, EMILIN3, PTER, CNMD, PADI2, AGRN, ESYT1, RPS6KA1, SPRED2,
CNN3, TRIP10, ACVRL1, CDH10, ME1, JUN, UHRF1, ANXA3, MPP1, BCAN, RNASEH2C, CABLES1, PGM1, CRIP2, FGF18, TPBG, MACIR, EPHA2, RIN2, DHX57, RAMP3, AHR, SLC1A6, GUSB, SHISA2,
DSG2, IMPA2, PABPN1, LGMN, CDC42EP1, FGFR1, KIF1C, APRT, SLC43A3, PTGES, ADCYAP1R1, CERS4, MRPL35, IGFBP3, GASK1B, TNFRSF12A, TMEM71, AS3MT, MMP23B, RPP25, LPL, HS3ST1, DEPTOR, SLC29A3, NEDD9,
PCLAF, ST3GAL2, CAVIN1, GLRX2, MARVELD1, MPDZ, SELENOW, KRTCAP3, SRI, PLBD1, RRAS, USP43, RASA3, ARSA, L3HYPDH, MSRB2, NRAS, CBR1, CYP2J2, SFRP4, MICAL1, STAT1, SPSB4

Study: PMID:16166195
Link: http://genesigdb.org/genesigdb/signaturedetail.jsp?signatureId=16166195-TableS1b
